Organism: Canis lupus familiaris
Source: Gene Ontology annotations
Aspect: biological process
Evidence codes: IBA biological aspect of ancestor; IEA electronic annotation

Genes annotated directly (1):
- ARL5A (ADP ribosylation factor like GTPase 5A): involved in, IBA; IEA

Genes annotated directly: involved in, IEA (4):
ARL5B, ARL5C, RAB6A, RAB6B

GO term: protein localization to Golgi membrane
A process in which a protein is transported to, or maintained in, a location within a Golgi membrane.
Identifier: GO:1903292
Synonyms: protein localisation in Golgi membrane; protein localisation to Golgi membrane; protein localization in Golgi membrane
Parent terms: is a protein localization to Golgi apparatus; is a protein localization to membrane
